# spermatogenic failure 54

Organism: Xenopus tropicalis
Source: Alliance of Genome Resources disease annotations
Evidence codes: IEA electronic annotation

A spermatogenic failure characterized by male infertility due to oligoteratoasthenozoospermia, with markedly reduced sperm counts and severely reduced or absent sperm motility that has material basis in homozygous or compound heterozygous mutation in the CATIP gene on chromosome 2q35.

Associated genes (1):
- catip (ciliogenesis associated TTC17 interacting protein): implicated via orthology, IEA based on CATIP (Hsa)

Identifier: DOID:0112335
Synonyms: SPGF54
Parent terms: is a autosomal recessive disease; is a spermatogenic failure
